Compounds and their targets, DGIdb
Organism: Homo sapiens
Each line gives the genes, then the name.

ELANE (inhibitor; GuideToPharmacology) -> COMPOUND 10F [PMID: 24556381]
ELANE (inhibitor; GuideToPharmacology) -> COMPOUND 10L [PMID: 24556381]
ELAVL1 (DTC) -> DEHYDROMUTACTIN
ELN (cleavage; ChEMBL, TdgClinicalTrial) -> VONAPANITASE
EML4 (JAX-CKB); ALK (JAX-CKB) -> X-376
EML4 (JAX-CKB); ALK (JAX-CKB) -> APG-2449
EML4 (JAX-CKB); ALK (JAX-CKB) -> MTI-31
EML4 (JAX-CKB); ALK (JAX-CKB) -> XMU-MP-5
EML4 (JAX-CKB); ALK (JAX-CKB) -> HJC0152
EML4 (inhibitor; ChEMBL); ALK (inhibitor; ChEMBL, JAX-CKB) -> PLB1003
ENG (antibody, inhibitor; ChEMBL, GuideToPharmacology, TTD, TdgClinicalTrial) -> CAROTUXIMAB
ENPEP (TTD); DNPEP (TTD) -> QGC-001
ENPEP (inhibitor; ChEMBL) -> FIRIBASTAT
ENPP2 (DTC) -> NSC-12188
ENPP2 (DTC) -> NSC-1741
ENPP2 (DTC) -> NSC-34937
ENPP2 (DTC) -> NSC-1698
ENPP2 (inhibitor; ChEMBL, GuideToPharmacology) -> ZIRITAXESTAT
ENPP2 (inhibitor; GuideToPharmacology) -> X-165
ENPP2 (inhibitor; GuideToPharmacology) -> EXAMPLE 1.11 [WO2014139978]
ENPP2 (inhibitor; GuideToPharmacology) -> BIO-32546
ENPP2 (inhibitor; GuideToPharmacology) -> PF-8380
ENPP2 (inhibitor; GuideToPharmacology) -> BI-2545
ENPP2 (inhibitor; GuideToPharmacology) -> EXAMPLE 2 [WO2013054185]
ENPP3 (TTD) -> ANTI-ENPP3/MMAF ANTIBODY-DRUG CONJUGATE AGS-16M8F
ENTPD1 (antibody; GuideToPharmacology) -> PERENOSTOBART
ENTPD1 (inhibitor; GuideToPharmacology) -> PSB-0963
ENTPD2 (inhibitor; GuideToPharmacology) -> PSB-6426
EP300 (DTC); KAT2B (DTC); CREBBP (DTC) -> DIETHYL-2-DODECYLIDENEMALONATE
EP300 (activator; GuideToPharmacology); CREBBP (activator; GuideToPharmacology) -> TTK21
EP300 (inhibitor; DTC, GuideToPharmacology); KAT2B (inhibitor; GuideToPharmacology); STAT1 (DTC) -> GARCINOL
EP300 (inhibitor; GuideToPharmacology) -> C646
EP300 (inhibitor; GuideToPharmacology); CREBBP (inhibitor; GuideToPharmacology) -> SGC-CBP30
EP300 (inhibitor; GuideToPharmacology); KAT2B (inhibitor; GuideToPharmacology) -> LYS-COA
EPAS1 (DTC); HIF1A (DTC) -> NEOPETROFORMYNE A
EPAS1 (inhibitor; GuideToPharmacology) -> PT2385
EPCAM (NCI) -> ALVAC VACCINE
EPCAM (NCI) -> HEAVY MINERAL OIL
EPCAM (NCI) -> TAG-72 ANTIGEN
EPCAM (TTD) -> CAR-T cells targeting EpCAM
